# PMC9949144-media-16.csv--AAK1 AAK1

Organism: Homo sapiens
Source: Enrichr library Rummagene kinases
Set type: gene sets mined from supplementary tables of open-access papers
Resource: https://rummagene.com/

Genes (1093):
AAK1, ABL1, ABL2, ACP1, ACP2, ACP3, ACP4, ACP5, ACP6, ACP7, ACVR1, ACVR1B, ACVR1C, ACVR2A, ACVR2B, ACVRL1, ADCK1, ADCK2, ADCK5, AFF4, AKT1, AKT2, AKT3, ALK, ALPG,
ALPI, ALPK1, ALPK2, ALPK3, ALPL, ALPP, AMFR, AMHR2, ANAPC11, ANKIB1, ANKK1, ARAF, AREL1, ARIH1, ARIH2, ATM, ATR, AURKA, AURKB, AURKC, AXL, BARD1, BCKDK, BFAR, BIRC2,
BIRC3, BIRC7, BIRC8, BLK, BMI1, BMP2K, BMPR1A, BMPR1B, BMPR2, BMX, BPGM, BPNT1, BPNT2, BRAF, BRAP, BRCA1, BRSK1, BRSK2, BTK, BUB1, BUB1B, BUB1B-PAK6, C8orf44-SGK3, CAMK1, CAMK1D,
CAMK1G, CAMK2A, CAMK2B, CAMK2D, CAMK2G, CAMK4, CAMKK1, CAMKK2, CAMKV, CASK, CBL, CBLB, CBLC, CBLL1, CBLL2, CCNB1IP1, CDC14A, CDC14B, CDC14C, CDC25A, CDC25B, CDC25C, CDC42BPA, CDC42BPB, CDC42BPG,
CDC7, CDK1, CDK10, CDK11A, CDK11B, CDK12, CDK13, CDK14, CDK15, CDK16, CDK17, CDK18, CDK19, CDK2, CDK20, CDK3, CDK4, CDK5, CDK6, CDK7, CDK8, CDK9, CDKL1, CDKL2, CDKL3,
CDKL4, CDKL5, CDKN3, CGRRF1, CHEK1, CHEK2, CHFR, CHUK, CILK1, CIT, CLK1, CLK2, CLK3, CLK4, CNOT4, COMMD3-BMI1, COP1, COQ8A, COQ8B, CSF1R, CSK, CSNK1A1, CSNK1D, CSNK1E, CSNK1G1,
CSNK1G2, CSNK1G3, CSNK2A1, CSNK2A2, CSNK2A3, CTDNEP1, CTDP1, CTDSP1, CTDSP2, CTDSPL, CTDSPL2, CUL9, DAPK1, DAPK2, DAPK3, DCLK1, DCLK2, DCLK3, DCST1, DDR1, DDR2, DMPK, DNAJC6, DSTYK, DTX1,
DTX2, DTX3, DTX3L, DTX4, DUSP1, DUSP10, DUSP11, DUSP12, DUSP14, DUSP15, DUSP16, DUSP18, DUSP19, DUSP2, DUSP21, DUSP22, DUSP23, DUSP26, DUSP28, DUSP29, DUSP3, DUSP4, DUSP5, DUSP6, DUSP7,
DUSP8, DUSP9, DYRK1A, DYRK1B, DYRK2, DYRK3, DYRK4, DZIP3, E4F1, EEF2K, EGFR, EIF2AK1, EIF2AK2, EIF2AK3, EIF2AK4, ENOPH1, EPHA1, EPHA10, EPHA2, EPHA3, EPHA4, EPHA5, EPHA6, EPHA7, EPHA8,
EPHB1, EPHB2, EPHB3, EPHB4, EPHB6, EPHX2, EPM2A, ERBB2, ERBB3, ERBB4, ERN1, ERN2, EYA1, EYA2, EYA3, EYA4, FANCL, FASTK, FBP1, FBP2, FER, FES, FGFR1, FGFR2, FGFR3,
FGFR4, FGR, FIG4, FLT1, FLT3, FLT4, FPGT-TNNI3K, FRK, FYN, G2E3, G6PC1, G6PC2, G6PC3, GAK, GRK1, GRK2, GRK3, GRK4, GRK5, GRK6, GSK3A, GSK3B, HACE1, HASPIN, HCK,
HECTD1, HECTD2, HECTD3, HECTD4, HECW1, HECW2, HERC1, HERC2, HERC3, HERC4, HERC6, HIPK1, HIPK2, HIPK3, HIPK4, HLTF, HUNK, HUWE1, IGF1R, IHO1, IKBKB, IKBKE, ILK, ILKAP, IMPA1,
IMPA2, INPP1, INPP4A, INPP4B, INPP5A, INPP5B, INPP5D, INPP5E, INPP5F, INPP5J, INPP5K, INPPL1, INSR, INSRR, IRAK1, IRAK2, IRAK3, IRAK4, IRF2BP1, IRF2BP2, IRF2BPL, ITCH, ITK, JAK1, JAK2,
JAK3, KALRN, KCMF1, KDR, KIT, KMT2C, KMT2D, KSR1, KSR2, LATS1, LATS2, LCK, LHPP, LIMK1, LIMK2, LMTK1, LMTK2, LMTK3, LNX1, LNX2, LONRF1, LONRF2, LONRF3, LPIN1, LPIN2,
LPIN3, LRRK1, LRRK2, LRSAM1, LTK, LTN1, LYN, MAEA, MAK, MAP2K1, MAP2K2, MAP2K3, MAP2K4, MAP2K5, MAP2K6, MAP2K7, MAP3K1, MAP3K10, MAP3K11, MAP3K12, MAP3K13, MAP3K14, MAP3K15, MAP3K19, MAP3K2,
MAP3K20, MAP3K21, MAP3K3, MAP3K4, MAP3K5, MAP3K6, MAP3K7, MAP3K8, MAP3K9, MAP4K1, MAP4K2, MAP4K3, MAP4K4, MAP4K5, MAPK1, MAPK10, MAPK11, MAPK12, MAPK13, MAPK14, MAPK15, MAPK3, MAPK4, MAPK6, MAPK7,
MAPK8, MAPK9, MAPKAPK2, MAPKAPK3, MAPKAPK5, MARCHF1, MARCHF10, MARCHF11, MARCHF2, MARCHF3, MARCHF4, MARCHF5, MARCHF6, MARCHF7, MARCHF8, MARCHF9, MARK1, MARK2, MARK3, MARK4, MAST1, MAST2, MAST3, MAST4, MASTL,
MATK, MDM2, MDM4, MDP1, MECOM, MELK, MERTK, MET, MEX3A, MEX3B, MEX3C, MEX3D, MGRN1, MIB1, MIB2, MID1, MID2, MINK1, MINPP1, MKNK1, MKNK2, MKRN1, MKRN2, MKRN3, MKRN4P,
MLKL, MNAT1, MOK, MOS, MSL2, MST1R, MTM1, MTMR1, MTMR14, MTMR2, MTMR3, MTMR4, MTMR6, MTMR7, MTOR, MUL1, MUSK, MYCBP2, MYLIP, MYLK, MYLK2, MYLK3, MYLK4, MYO3A, MYO3B,
NANP, NEDD4, NEDD4L, NEK1, NEK10, NEK11, NEK2, NEK3, NEK4, NEK5, NEK6, NEK7, NEK8, NEK9, NEURL1, NEURL1B, NEURL3, NFX1, NFXL1, NHLRC1, NIM1K, NLK, NOSIP, NRBP1, NRBP2,
NRK, NSMCE1, NT5C, NT5C1A, NT5C1B, NT5C1B-RDH14, NT5C2, NT5C3A, NT5C3B, NT5DC3, NT5E, NT5M, NTRK1, NTRK2, NTRK3, NUAK1, NUAK2, OBI1, OBSCN, OCRL, OXSR1, PAK1, PAK2, PAK3, PAK4,
PAK5, PAK6, PAN3, PASK, PBK, PCGF1, PCGF2, PCGF3, PCGF5, PCGF6, PDGFRA, PDGFRB, PDIK1L, PDK1, PDK2, PDK3, PDK4, PDP1, PDP2, PDPK1, PDPK2P, PDXP, PDZRN3, PDZRN4, PEAK1,
PELI1, PELI2, PELI3, PEX10, PEX12, PEX2, PFKFB1, PFKFB2, PFKFB3, PFKFB4, PGAM1, PGAM2, PGAM4, PGAM5, PGP, PHF7, PHKG1, PHKG2, PHLPP1, PHLPP2, PHOSPHO1, PHOSPHO2, PHPT1, PHRF1, PIK3CA,
PIK3CG, PIK3R4, PIM1, PIM2, PIM3, PINK1, PJA1, PJA2, PKDCC, PKMYT1, PKN1, PKN2, PKN3, PLAG1, PLAGL1, PLK1, PLK2, PLK3, PLK4, PLK5, PLPP1, PLPP2, PLPP3, PLPP4, PLPP5,
PLPP6, PLPP7, PLPPR2, PLPPR3, PLPPR4, PLPPR5, PML, PMM1, PNCK, PNKP, POMK, PPEF1, PPEF2, PPIL2, PPM1A, PPM1B, PPM1D, PPM1E, PPM1F, PPM1G, PPM1H, PPM1J, PPM1K, PPM1L, PPM1M,
PPM1N, PPP1CA, PPP1CB, PPP1CC, PPP2CA, PPP2CB, PPP3CA, PPP3CB, PPP3CC, PPP4C, PPP5C, PPP6C, PPTC7, PRAG1, PRKAA1, PRKAA2, PRKACA, PRKACB, PRKCA, PRKCB, PRKCD, PRKCE, PRKCG, PRKCH, PRKCI,
PRKCQ, PRKCZ, PRKD1, PRKD2, PRKD3, PRKDC, PRKG1, PRKG2, PRKN, PRKX, PRKY, PRP4K, PRPF19, PSKH1, PSPH, PTEN, PTK2, PTK2B, PTK6, PTK7, PTP4A1, PTP4A2, PTP4A3, PTPDC1, PTPMT1,
PTPN1, PTPN11, PTPN12, PTPN13, PTPN14, PTPN18, PTPN2, PTPN20, PTPN21, PTPN22, PTPN23, PTPN3, PTPN4, PTPN5, PTPN6, PTPN7, PTPN9, PTPRA, PTPRB, PTPRC, PTPRD, PTPRE, PTPRF, PTPRG, PTPRH,
PTPRJ, PTPRK, PTPRM, PTPRN2, PTPRO, PTPRQ, PTPRR, PTPRS, PTPRT, PTPRU, PTPRZ1, PUDP, PXK, PXYLP1, RAD18, RAF1, RAG1, RAPSN, RBBP6, RBCK1, RBX1, RC3H1, RC3H2, RCHY1, RET,
RFFL, RFPL1, RFPL2, RFPL3, RFPL4A, RFPL4AL1, RFPL4B, RFWD3, RING1, RIOK1, RIOK2, RIOK3, RIPK1, RIPK2, RIPK3, RIPK4, RLF, RLIM, RMND5A, RMND5B, RNASEL, RNF10, RNF103, RNF11, RNF111,
RNF112, RNF113A, RNF114, RNF115, RNF121, RNF122, RNF123, RNF125, RNF126, RNF128, RNF13, RNF130, RNF133, RNF135, RNF139, RNF14, RNF141, RNF144A, RNF144B, RNF145, RNF146, RNF148, RNF149, RNF150, RNF151,
RNF152, RNF157, RNF166, RNF167, RNF168, RNF169, RNF17, RNF170, RNF180, RNF181, RNF182, RNF183, RNF185, RNF186, RNF187, RNF19A, RNF19B, RNF2, RNF20, RNF207, RNF208, RNF212, RNF212B, RNF213, RNF214,
RNF215, RNF216, RNF217, RNF220, RNF222, RNF223, RNF224, RNF225, RNF24, RNF25, RNF26, RNF31, RNF32, RNF34, RNF38, RNF39, RNF4, RNF40, RNF41, RNF43, RNF44, RNF5, RNF6, RNF7, RNF8,
RNFT1, RNFT2, RNGTT, ROCK1, ROCK2, ROR1, ROR2, ROS1, RPAP2, RPS6KA1, RPS6KA2, RPS6KA3, RPS6KA4, RPS6KA5, RPS6KA6, RPS6KB1, RPS6KB2, RPS6KC1, RPS6KL1, RSKR, RSPRY1, RYK, SACM1L, SBK1, SBK2,
SBK3, SCAF11, SCYL1, SCYL2, SCYL3, SGK1, SGK2, SGK3, SGPP1, SGPP2, SH3RF1, SH3RF2, SH3RF3, SHPRH, SIAH1, SIAH2, SIAH3, SIK1, SIK2, SIK3, SLK, SMG1, SMURF1, SMURF2, SNRK,
SPEG, SRC, SRMS, SRPK1, SRPK2, SRPK3, SSH1, SSH2, SSH3, SSU72, STK10, STK11, STK16, STK17B, STK24, STK25, STK26, STK3, STK31, STK32A, STK32B, STK32C, STK33, STK35, STK36,
STK38, STK38L, STK39, STK4, STK40, STKLD1, STRADA, STRADB, STUB1, STYK1, SYK, SYNJ1, SYNJ2, SYVN1, TAOK1, TAOK2, TAOK3, TBCK, TBK1, TEC, TEK, TESK1, TESK2, TEX14, TGFBR1,
TGFBR2, TIE1, TIGAR, TLK1, TLK2, TMEM129, TNIK, TNK1, TNK2, TNNI3K, TNS2, TOPORS, TP53RK, TPTE, TPTE2, TPTEP2-CSNK1E, TRAF2, TRAF3, TRAF4, TRAF5, TRAF6, TRAF7, TRAIP, TRIB1, TRIB2,
TRIB3, TRIM10, TRIM11, TRIM13, TRIM15, TRIM17, TRIM2, TRIM21, TRIM23, TRIM24, TRIM25, TRIM26, TRIM27, TRIM28, TRIM3, TRIM31, TRIM32, TRIM33, TRIM34, TRIM35, TRIM36, TRIM37, TRIM38, TRIM39, TRIM40,
TRIM41, TRIM42, TRIM43, TRIM43B, TRIM45, TRIM46, TRIM47, TRIM49, TRIM49B, TRIM49C, TRIM49D1, TRIM49D2, TRIM50, TRIM51, TRIM51G, TRIM52, TRIM54, TRIM55, TRIM56, TRIM58, TRIM59, TRIM6, TRIM60, TRIM61, TRIM62,
TRIM63, TRIM64, TRIM64B, TRIM64C, TRIM65, TRIM67, TRIM68, TRIM69, TRIM7, TRIM71, TRIM72, TRIM75, TRIM77, TRIM8, TRIM9, TRIML1, TRIML2, TRIO, TRIP12, TRPM6, TRPM7, TSSK1A, TSSK1B, TSSK2, TSSK3,
TSSK4, TSSK6, TTBK1, TTBK2, TTC3, TTK, TTN, TXK, TYK2, TYRO3, UBE3A, UBE3B, UBE3C, UBE3D, UBE4A, UBE4B, UBLCP1, UBOX5, UBR1, UBR2, UBR3, UBR4, UBR5, UBR7, UHMK1,
UHRF1, UHRF2, ULK1, ULK2, ULK3, ULK4, UNK, UNKL, VPS11, VPS18, VPS29, VPS41, VPS8, VRK1, VRK2, VRK3, WDR59, WDSUB1, WEE1, WEE2, WNK1, WNK2, WNK3, WNK4, WWP1,
WWP2, XIAP, YES1, ZAP70, ZBTB12, ZFP91, ZFPL1, ZFTRAF1, ZNF341, ZNF511, ZNF521, ZNF598, ZNRF1, ZNRF2, ZNRF3, ZNRF4, ZSWIM2, ZXDC

Study: PMC9949144
